flower bud
Homo sapiens, Harmonizome dataset TISSUES Text-mining Tissue Protein Expression Evidence Scores

A bud that will develop into a flower. (BRENDA Tissue and Enzyme Source Ontology, BTO_0000470)

Set type: tissue
Association: protein-tissue associations from automated text-mining of biomedical literature
Measurement: association by text-mining

Genes (116):
BOLL, IAH1, NARS2, ABT1, SF3B2, GUSB, CLPTM1, RAD52, AKR1B1, PPME1, RHOV, YME1L1, OMA1, ARHGAP21, RPS15A, SAFB, ELF2, MED25, DNAJC22, NCK2, NAA15, SIGLEC10, PIKFYVE, PLAGL2, MT-ATP8,
TRPC4AP, MYB, DSG1, ALDH18A1, LOX, YJU2B, GLE1, NLN, RBBP9, PNLIP, GLA, NUP214, ZKSCAN7, HMGCS1, NPW, ZC3H12D, HMGCS2, KIN, SYCP3, AATF, SQLE, ZNF629, ZNF763, ZNF501, ZNF569,
ZNF44, ATP5PO, KHDRBS3, ZNF436, BCL6B, CLIP1, NPEPPS, H4C14, H4C15, H4C11, H4C2, H4C3, H4C1, H4C8, H4C9, H4C6, H4C12, H4C4, H4C5, H4C16, H4C13, RAD51, CDKN2A, CCNA1, PCSK2,
GGH, ADH1A, FDFT1, PPA1, BUB1B, DDX19B, GADD45B, JUN, PAOX, NMT1, FDPS, RHAG, HTN3, RNASE3, PSMC3, CHRM2, BBOX1, PRODH, MATK, GLO1, PCK2, HMGA1, RNASEH2A, PCK1, TXN,
TFAP2A, CYP2C8, PFN4, ACLY, RAC2, TPI1, TYR, HNMT, TPM3, PFN2, PFN1, GLP1R, P4HB, BCL2, CTSA, MGAM
